Organism: Homo sapiens
Source: Harmonizome dataset GeneRIF Biological Term Annotations
Set type: biological term
Association: gene-biological term associations from literature-supported statements describing functions of genes
Measurement: association by literature curation

Genes (17):
- KEAP1 (kelch like ECH associated protein 1)
- SLC34A2 (solute carrier family 34 member 2)
- RB1 (RB transcriptional corepressor 1)
- TP53 (tumor protein p53)
- NT5E (5'-nucleotidase ecto)
- NHERF1 (NHERF family PDZ scaffold protein 1)
- RLN2 (relaxin 2)
- NTRK3 (neurotrophic receptor tyrosine kinase 3)
- CHEK2 (checkpoint kinase 2)
- BAX (BCL2 associated X, apoptosis regulator)
- MIR1228 (microRNA 1228)
- UHRF1 (ubiquitin like with PHD and ring finger domains 1)
- PARP1 (poly(ADP-ribose) polymerase 1)
- NTRK2 (neurotrophic receptor tyrosine kinase 2)
- TNF (tumor necrosis factor)
- IL2 (interleukin 2)
- LEP (leptin)

Gene list: cancerogenesis
